microRNA set: Npnt
Species: Mus musculus
Database: miEAA, miRTarBase mature

microRNAs (3):
mmu-miR-19b-3p mmu-miR-301b-3p mmu-miR-340-5p
